Disease: Progressive Familial Intrahepatic Cholestasis 9
Species: Homo sapiens
Database: Rat Genome Database disease ontology annotations
Description: An autosomal recessive disorder characterized by onset of cholestasis associated with increased serum gamma-glutamyltransferase (GGT) in infancy or early childhood. Caused by homozygous or compound heterozygous mutation in the ZFYVE19 gene on chromosome 15q15.
Identifier: DOID:9002381
Synonyms: PFIC9
Parent terms: is a progressive familial intrahepatic cholestasis
Evidence codes: IAGP association of genotype and phenotype

Genes annotated directly (1):
- ZFYVE19 (zinc finger FYVE-type containing 19): IAGP from ClinVar; IAGP from OMIM; IAGP from ClinVar PMID:25741868
